# action potential

Organism: Rattus norvegicus
Source: Gene Ontology annotations
Aspect: biological process
Evidence codes: IBA biological aspect of ancestor; IDA direct assay; IEA electronic annotation; IMP mutant phenotype; ISO sequence orthology; ISS sequence or structural similarity

A process in which membrane potential cycles through a depolarizing spike, triggered in response to depolarization above some threshold, followed by repolarization. This cycle is driven by the flow of ions through various voltage gated channels with different thresholds and ion specificities.

Genes annotated directly (9):
- Gna11 (G protein subunit alpha 11): acts upstream of or within, ISO | involved in, IBA
- Grin2a (glutamate ionotropic receptor NMDA type subunit 2A): involved in, IMP PMID:16904707; IMP PMID:17655746; IEA
- Grin2b (glutamate ionotropic receptor NMDA type subunit 2B): involved in, IMP PMID:16904707; IMP PMID:17655746; IEA
- Kcnb1 (potassium voltage-gated channel subfamily B member 1): involved in, IDA PMID:20484665; ISS; IBA; IEA; 1 more
- Kcnc2 (potassium voltage-gated channel subfamily C member 2): acts upstream of or within, ISO | involved in, IBA
- Kcnd2 (potassium voltage-gated channel subfamily D member 2): acts upstream of or within, ISO | involved in, IMP PMID:16141270; IBA; ISO
- Kcnip2 (potassium voltage-gated channel interacting protein 2): involved in, IEA; ISO
- Kcnmb3 (potassium calcium-activated channel subfamily M regulatory beta subunit 3): involved in, IEA; ISO
- Kcnmb4 (potassium calcium-activated channel subfamily M regulatory beta subunit 4): involved in, ISS; IEA; ISO

Genes annotated directly: involved in, ISO (5):
- Scn8a (sodium voltage-gated channel alpha subunit 8)
- Scn11a (sodium voltage-gated channel alpha subunit 11)
- Akap7 (A-kinase anchoring protein 7)
- Akap6 (A-kinase anchoring protein 6)
- Kcnmb2 (potassium calcium-activated channel subfamily M regulatory beta subunit 2)

Genes annotated directly: involved in, IBA (28):
- Kcna7 (potassium voltage-gated channel subfamily A member 7)
- Kcnv2 (potassium voltage-gated channel modifier subfamily V member 2)
- Kcng3 (potassium voltage-gated channel modifier subfamily G member 3)
- Kcnd1 (potassium voltage-gated channel subfamily D member 1)
- Kcna6 (potassium voltage-gated channel subfamily A member 6)
- Kcng1 (potassium voltage-gated channel modifier subfamily G member 1)
- Kcnq1 (potassium voltage-gated channel subfamily Q member 1)
- Kcnf1 (potassium voltage-gated channel modifier subfamily F member 1)
- Gna15 (G protein subunit alpha 15)
- Gna14 (G protein subunit alpha 14)
- Kcng4 (potassium voltage-gated channel modifier subfamily G member 4)
- Kcna4 (potassium voltage-gated channel subfamily A member 4)
- Kcns2 (potassium voltage-gated channel, modifier subfamily S, member 2)
- Kcna5 (potassium voltage-gated channel subfamily A member 5)
- Kcnv1 (potassium voltage-gated channel modifier subfamily V member 1)
- Kcnc3 (potassium voltage-gated channel subfamily C member 3)
- Kcna1 (potassium voltage-gated channel subfamily A member 1)
- Kcnq3 (potassium voltage-gated channel subfamily Q member 3)
- Kcnc4 (potassium voltage-gated channel subfamily C member 4)
- Kcna3 (potassium voltage-gated channel subfamily A member 3)
- Kcns3 (potassium voltage-gated channel, modifier subfamily S, member 3)
- Kcnb2 (potassium voltage-gated channel subfamily B member 2)
- Kcna2 (potassium voltage-gated channel subfamily A member 2)
- Kcnc1 (potassium voltage-gated channel subfamily C member 1)
- Kcnd3 (potassium voltage-gated channel subfamily D member 3)
- Kcns1 (potassium voltage-gated channel, modifier subfamily S, member 1)
- Kcng2 (potassium voltage-gated channel modifier subfamily G member 2)
- Kcna10 (potassium voltage-gated channel subfamily A member 10)

Genes annotated directly: acts upstream of or within, ISO (15):
Abcc9, Cacna1g, Chrna4, Chrnb2, Chrnb4, Cln3, Gjd2, Glra1, Gnaq, Kcnj11, Kcnj8, Kcnq2, Ndp, Scn1a, Usp53

Further genes annotated to more specific terms (81):
Ank2, Ank3, Asic5, Atp1a2, Bbs10, Cacna1c, Cacna1d, Cacna1h, Cacna1i, Cacna2d1, Cacnb2, Cacnb4, Camk2d, Cav3, Chrna1, Chrna7, Clcn1, Cldn19, Cntnap1, Cntnap2, Dcdc2a, Dlg1, Dmd, Dpp6, Drd1,
Fkbp1b, Gja5, Gpd1l, Gper1, Gpr88, Gprin3, Gria1, Grik2, Hcn1, Hcn4, Kcne1, Kcne2, Kcne3, Kcne4, Kcne5, Kcnh2, Kcnh6, Kcnj2, Kcnj5, Kcnk16, Kcnk2, Kcnk4, Kcnma1, Kcnmb1, Kcnn2,
Mtor, Myh14, Npr2, Nrcam, Ntrk2, Ntrk3, Nup155, P2rx1, P2rx2, P2rx3, P2rx4, P2rx7, Pkp2, Pmp22, Ryr2, Scn10a, Scn1b, Scn2a, Scn2b, Scn3a, Scn3b, Scn4a, Scn4b, Scn5a, Scn9a,
Slco1b2, Snta1, Sod1, Sptbn4, Trpm4, Ywhah

Identifier: GO:0001508
Parent terms: is a regulation of membrane potential
Child terms with annotated genes: neuronal action potential (46); cardiac muscle cell action potential (42); membrane depolarization during action potential (27); membrane repolarization during action potential (18); action potential propagation (13); action potential initiation (5); regulation of skeletal muscle contraction by action potential (1)
